regulation of myoblast differentiation (GO:0045661)
Mus musculus, miEAA, GO Annotations indirect mature

microRNAs (21):
mmu-miR-10a-5p, mmu-miR-10b-5p, mmu-miR-124-3p, mmu-miR-150-5p, mmu-miR-15a-5p, mmu-miR-1a-3p, mmu-miR-290a-5p, mmu-miR-292a-5p, mmu-miR-3082-5p, mmu-miR-30e-5p, mmu-miR-3110-5p, mmu-miR-338-3p, mmu-miR-339-5p, mmu-miR-362-5p, mmu-miR-501-5p, mmu-miR-5107-5p, mmu-miR-5125, mmu-miR-5135, mmu-miR-665-3p, mmu-miR-692, mmu-miR-706
